GO0031902 late endosome membrane
Homo sapiens, miEAA, miRWalk GO mature

microRNAs (79):
- hsa-miR-429
- hsa-miR-130b-3p
- hsa-miR-218-5p
- hsa-miR-30c-2-3p
- hsa-miR-19b-3p
- hsa-miR-375-3p
- hsa-miR-124-3p
- hsa-miR-340-5p
- hsa-miR-324-3p
- hsa-miR-103a-3p
- hsa-miR-26a-5p
- hsa-miR-155-5p
- hsa-miR-26b-5p
- hsa-miR-34a-5p
- hsa-miR-500a-3p
- hsa-miR-215-5p
- hsa-miR-378a-5p
- hsa-miR-16-5p
- hsa-miR-877-3p
- hsa-miR-223-3p
- hsa-let-7c-5p
- hsa-miR-374b-5p
- hsa-miR-484
- hsa-miR-18a-5p
- hsa-miR-331-3p
- hsa-miR-196a-5p
- hsa-miR-15b-5p
- hsa-miR-93-5p
- hsa-miR-455-3p
- hsa-miR-744-5p
- hsa-miR-589-5p
- hsa-miR-32-5p
- hsa-miR-17-5p
- hsa-miR-192-5p
- hsa-miR-339-5p
- hsa-miR-128-3p
- hsa-miR-1-3p
- hsa-miR-20a-5p
- hsa-miR-186-5p
- hsa-let-7d-5p
- hsa-miR-548b-3p
- hsa-miR-122-5p
- hsa-miR-335-5p
- hsa-miR-425-5p
- hsa-miR-148b-3p
- hsa-miR-21-5p
- hsa-miR-615-3p
- hsa-miR-200b-3p
- hsa-miR-7-5p
- hsa-miR-146a-5p
- hsa-miR-141-3p
- hsa-miR-125b-5p
- hsa-miR-940
- hsa-miR-98-5p
- hsa-miR-200c-3p
- hsa-let-7b-5p
- hsa-miR-9-5p
- hsa-miR-96-5p
- hsa-miR-30a-5p
- hsa-miR-100-5p
- hsa-miR-33a-5p
- hsa-miR-3928-3p
- hsa-miR-652-3p
- hsa-miR-328-3p
- hsa-miR-19a-3p
- hsa-miR-378a-3p
- hsa-miR-24-3p
- hsa-miR-421
- hsa-miR-92a-3p
- hsa-miR-423-5p
- hsa-miR-10a-5p
- hsa-miR-30b-5p
- hsa-let-7a-5p
- hsa-miR-193b-3p
- hsa-miR-423-3p
- hsa-miR-200a-3p
- hsa-miR-3943
- hsa-miR-1260b
- hsa-miR-877-5p
